MZT1
Homo sapiens, miEAA, miRTarBase mature

microRNAs (23):
hsa-miR-6754-3p, hsa-miR-30c-5p, hsa-miR-590-3p, hsa-miR-31-5p, hsa-miR-548an, hsa-miR-30e-5p, hsa-miR-4307, hsa-miR-425-5p, hsa-miR-6837-3p, hsa-miR-4282, hsa-miR-548c-3p, hsa-miR-30a-5p, hsa-miR-586, hsa-miR-30d-5p, hsa-miR-1-5p, hsa-miR-412-3p, hsa-miR-30b-5p, hsa-miR-4484, hsa-miR-6768-3p, hsa-miR-6507-5p, hsa-miR-4424, hsa-miR-5186, hsa-miR-93-5p
